GO term: 'de novo' L-methionine biosynthetic process
Species: Candida dubliniensis CD36
Database: Gene Ontology annotations
Description: The chemical reactions and pathways resulting in the formation of L-methionine, the L-enantiomer of (2S)-2-amino-4-(methylsulfanyl)butanoic acid, from simpler components such as L-aspartate or L-homoserine. This process occurs in plants, bacteria, archae and fungi.
Identifier: GO:0071266
Synonyms: 'de novo' L-methionine anabolism; 'de novo' L-methionine biosynthesis; 'de novo' L-methionine formation; 'de novo' L-methionine synthesis
Parent terms: is a L-methionine biosynthetic process
Aspect: biological process
Evidence codes: IEA electronic annotation

Genes annotated directly (3):
- MET2 (homoserine O-acetyltransferase): acts upstream of or within, IEA
- CD36_15360 (cystathionine beta-lyase): acts upstream of or within, IEA
- MET6 (5-methyltetrahydropteroyltriglutamate-homocysteine S-methyltransferase): acts upstream of or within, IEA
